interleukin-20 binding (GO:0042015)
Homo sapiens, miEAA, GO Annotations indirect mature

microRNAs (31):
- hsa-miR-6760-3p
- hsa-miR-6764-5p
- hsa-miR-6823-5p
- hsa-miR-499b-5p
- hsa-miR-7977
- hsa-miR-505-3p
- hsa-miR-4726-3p
- hsa-miR-4704-3p
- hsa-miR-8064
- hsa-miR-144-3p
- hsa-miR-15b-3p
- hsa-miR-5187-3p
- hsa-miR-1915-3p
- hsa-miR-5003-3p
- hsa-miR-597-5p
- hsa-miR-5187-5p
- hsa-miR-1183
- hsa-miR-296-3p
- hsa-miR-603
- hsa-miR-6879-3p
- hsa-miR-101-3p
- hsa-miR-5586-3p
- hsa-miR-4732-5p
- hsa-miR-4446-5p
- hsa-miR-6840-3p
- hsa-miR-6832-5p
- hsa-miR-26b-5p
- hsa-miR-4494
- hsa-miR-582-5p
- hsa-miR-224-5p
- hsa-miR-7161-5p
